Gene set: PMC7838158-41598 2020 79118 MOESM1 ESM.docx-0-JAK2 JAK2
Species: Homo sapiens
Database: Enrichr library Rummagene kinases
Study: PMC7838158
Set type: gene sets mined from supplementary tables of open-access papers
Resource: https://rummagene.com/

Genes (24):
- IDH2 (isocitrate dehydrogenase (NADP(+)) 2)
- PTPN11 (protein tyrosine phosphatase non-receptor type 11)
- STK11 (serine/threonine kinase 11)
- KDR (kinase insert domain receptor)
- NRAS (NRAS proto-oncogene, GTPase)
- MPL (MPL proto-oncogene, thrombopoietin receptor)
- VHL (von Hippel-Lindau tumor suppressor)
- PDGFRA (platelet derived growth factor receptor alpha)
- RB1 (RB transcriptional corepressor 1)
- RET (ret proto-oncogene)
- SMARCB1 (SWI/SNF related BAF chromatin remodeling complex subunit B1)
- SRC (SRC proto-oncogene, non-receptor tyrosine kinase)
- PIK3CA (phosphatidylinositol-4,5-bisphosphate 3-kinase catalytic subunit alpha)
- SMO (smoothened, frizzled class receptor)
- KRAS (KRas proto-oncogene, GTPase)
- PTEN (phosphatase and tensin homolog)
- MET (MET proto-oncogene, receptor tyrosine kinase)
- MLH1 (mutL homolog 1)
- NOTCH1 (notch receptor 1)
- SMAD4 (SMAD family member 4)
- KIT (KIT proto-oncogene, receptor tyrosine kinase)
- TP53 (tumor protein p53)
- JAK3 (Janus kinase 3)
- NPM1 (nucleophosmin 1)
